GO term: mitochondrial respiratory chain complex assembly
Species: Danio rerio
Database: Gene Ontology annotations
Description: The aggregation, arrangement and bonding together of a set of components to form a mitochondrial respiratory chain complex or between respiratory chain complexes to form high-order structures.
Identifier: GO:0033108
Parent terms: is a protein-containing complex assembly; part of mitochondrion organization
Child terms with annotated genes: mitochondrial respiratory chain complex I assembly (20); mitochondrial proton-transporting ATP synthase complex assembly (3); mitochondrial respiratory chain complex IV assembly (14); mitochondrial respiratory chain complex III assembly (8); mitochondrial respiratory chain complex II assembly (4); mitochondrial respirasome assembly (5)
Aspect: biological process
Evidence codes: IBA biological aspect of ancestor; IEA electronic annotation; IMP mutant phenotype; ISS sequence or structural similarity

Genes annotated directly (3):
- chchd4a (coiled-coil-helix-coiled-coil-helix domain containing 4a): involved in, ISS; IEA
- chchd7 (coiled-coil-helix-coiled-coil-helix domain containing 7): involved in, IBA
- oma1 (OMA1 zinc metallopeptidase): involved in, IMP PMID:26365306; ISS

Further genes annotated to more specific terms (50):
ecsit, ndufaf6, pet100, sdhaf4, sdhaf2, lyrm2, ndufaf3, cox18, cox20, mt-nd4, ndufs4, stmp1, rab5if, coa4, sdhaf1, tmem186, lyrm7, ndufaf8, sco2, coa1, ndufaf2, ndufaf7, ttc19, coa5, ndufaf5,
ptpmt1, bcs1l, ndufaf4, smim20, sdhaf3, tmem70, uqcc6, tmem126a, atp23, si:dkey-88p24.11, coa3b, mt-nd5, uqcc3, cox7a2b, uqcc2, timmdc1, cox7a1, coa3a, atpaf1, mt-nd2, uqcc4, cox7a2l, tmem223, mt-nd1, sco1
